# KDM4B (lysine demethylase 4B)

Organism: Homo sapiens
Source: TransmiR v3, ChIP-seq

Level 1: binding at a predicted promoter (41):
hsa-let-7a-1, hsa-let-7d, hsa-let-7f-1, hsa-mir-10396a, hsa-mir-10401, hsa-mir-12136, hsa-mir-1260b, hsa-mir-1302-10, hsa-mir-1302-3, hsa-mir-153-1, hsa-mir-185, hsa-mir-219a-1, hsa-mir-30c-1, hsa-mir-30e, hsa-mir-3648-1, hsa-mir-3648-2, hsa-mir-3909, hsa-mir-3928, hsa-mir-4429, hsa-mir-4508, hsa-mir-4638, hsa-mir-4697, hsa-mir-4793, hsa-mir-4999, hsa-mir-5004,
hsa-mir-5087, hsa-mir-5188, hsa-mir-568, hsa-mir-5692c-2, hsa-mir-6077, hsa-mir-640, hsa-mir-6505, hsa-mir-6529, hsa-mir-6724-1, hsa-mir-6724-3, hsa-mir-6796, hsa-mir-6806, hsa-mir-6859-2, hsa-mir-6883, hsa-mir-7-3, hsa-mir-8089

Level 2: binding at a promoter supported by high-throughput data (58):
hsa-mir-3163, hsa-mir-3115, hsa-mir-4312, hsa-mir-5009, hsa-mir-4498, hsa-mir-3181, hsa-mir-6877, hsa-mir-7113, hsa-mir-6793, hsa-mir-454, hsa-mir-148b, hsa-mir-6853, hsa-mir-301a, hsa-mir-3162, hsa-mir-4796, hsa-mir-5697, hsa-mir-6852, hsa-mir-5094, hsa-mir-648, hsa-mir-5088, hsa-mir-3940, hsa-mir-638, hsa-mir-6799, hsa-mir-5089, hsa-mir-6833,
hsa-mir-1285-1, hsa-mir-4479, hsa-mir-4258, hsa-mir-6859-3, hsa-mir-762, hsa-mir-5001, hsa-mir-4485, hsa-mir-1273d, hsa-mir-6785, hsa-mir-4748, hsa-mir-6878, hsa-mir-4738, hsa-mir-4691, hsa-mir-6751, hsa-mir-6786, hsa-mir-103a-1, hsa-mir-6721, hsa-mir-5091, hsa-mir-3652, hsa-mir-4721, hsa-mir-3656, hsa-mir-4729, hsa-mir-4523, hsa-mir-6816, hsa-mir-4517,
hsa-mir-6847, hsa-mir-6762, hsa-mir-4644, hsa-mir-4723, hsa-mir-6791, hsa-mir-1276, hsa-mir-5582, hsa-mir-769
